Relations of Homo sapiens MTMR12 in curated interaction databases, through Pathway Commons

MTMR12 interacts with AKR7A2 (BioGRID) [PMID 27432908]; AVL9 (BioGRID) [PMID 35831314]; CBL (BioGRID) [PMID 36470425]; CGA (BioGRID) [PMID 33961781]; CMAS (BioGRID) [PMID 35831314]; CUL4B (BioGRID) [PMID 30945288]; CYC1 (BioGRID) [PMID 27432908]; DISC1 (IntAct) [PMID 31413325]; DUSP1 (BioGRID) [PMID 27432908]; GMPPB (BioGRID) [PMID 27432908]; HAUS8 (IntAct/BioGRID) [PMID 28514442, 33961781]; HLA-C (BioGRID) [PMID 27432908]; MAPK3 (BioGRID) [PMID 26344197]; MTM1 (IntAct/HPRD) [PMID 12847286]; MTMR2 (IntAct/BioGRID) [PMID 12847286, 25659891, 27880917, 28675297, 35271311]; NDUFA13 (BioGRID) [PMID 27432908]; NDUFS8 (BioGRID) [PMID 27432908]; NPLOC4 (BioGRID) [PMID 26344197]; NPPC (BioGRID) [PMID 27432908]; PARD3 (BioGRID) [PMID 34079125]; PKHD1 (BioGRID) [PMID 34079125]; RTCB (BioGRID) [PMID 26344197]; S100B (BioGRID) [PMID 33961781]; SCO1 (BioGRID) [PMID 27432908]; SCO2 (BioGRID) [PMID 27432908].
MTMR12 interacts with SFN (IntAct/BioGRID) [PMID 36931259]; SFXN4 (BioGRID) [PMID 27432908]; SNX27 (BioGRID) [PMID 34315543]; THEM6 (BioGRID) [PMID 27432908]; TIMM21 (BioGRID) [PMID 27432908]; TRIM67 (BioGRID) [PMID 36215168]; UFD1 (BioGRID) [PMID 26344197]; VAPA (BioGRID) [PMID 27432908]; VAPB (BioGRID) [PMID 27432908]; VIRMA (BioGRID) [PMID 29507755]; YWHAB (IntAct/BioGRID) [PMID 24255178, 36931259]; YWHAE (IntAct/BioGRID) [PMID 36931259]; YWHAG (IntAct/BioGRID) [PMID 36931259]; YWHAH (IntAct/BioGRID) [PMID 36931259]; YWHAQ (IntAct/BioGRID) [PMID 36931259]; YWHAZ (IntAct/BioGRID) [PMID 36931259]; ZRANB1 (BioGRID) [PMID 35944360].